# ZNF674 (zinc finger protein 674)

Organism: Homo sapiens
Source: ChEA3 tissue library, urinary
Content: genes co-expressed with the factor in samples of this tissue

Co-expressed genes (300):
ZBTB8B, OPRD1, FAM221A, C5AR2, ZNF793, MTO1, ZNF70, ADGRD2, CFAP97D1, RAD51D, ZNF556, RP11-286N22.8, ZNF891, RP11-586D19.1, AP4S1, TLCD2, HINFP, PAAF1, RPS6KA5, PTGES3L, CRX, TCEANC2, ZBTB25, DNAAF1, FRRS1L,
BCAS4, ZNF382, CTD-2521M24.4, MORN3, ZNF383, EFCAB11, BEND2, SAG, SVOP, FAM227A, TSLIG3C, TAF8, LRRD1, CHST12, SLC19A4P, RP11-270M14.1, WDR31, ZNF829, HAMP, CA6, OR7D2, P2RX5-TAX1BP3, CTRC, IZUMO2, CEACAM8,
CCDC38, ASB18, ZNF774, ZNF273, ZBTB8A, A1BG, C2orf81, CASP16P, C1orf167, SPN, AGO3, GFI1B, KCNA7, GPR82, SLC26A8, XPNPEP3, MRPS17P1, FCAR, FBXO48, RP11-77H9.1, SLC25A16, DAND5, CA5A, CSF2RA, GRM6,
CIBAR1P2, GABPB2, ZNF557, MPV17L, NLRP12, PCDHA9, TCF23, RP11-44F14.1, ZNF843, MYCBPAP, AMD1P4, SLC5A5, TERB1, IL12RB1, KIR3DX1, MTND2P12, TRAPPC2, BNIP3P28, MPLKIP, AC111200.2, RP4-701O16.5, HMGB1P8, AP006285.1, AP006285.2, ZBTB3,
RP11-307A17.2, ABHD1, RBM22P2, ZNF169, STKLD1, MAPKAPK5, GTF2IP11, TBC1D27P, RP11-570L14.1, NKAP, TMEM239, IARS2P1, AC016712.1, AACS, MS4A10, CEP43, RP11-1016B18.1, ZNF766, CCL16, STRC, DNAL1, CCDC27, PRR27, ZNF490, C3orf62,
ZNF483, SSTR2, SCAI, ZNF431, SCAND2P, ZNF713, INPP5B, ZNF765, DNAJC5B, TRPC5, PMCHL1, AC105339.1, EIF3EP2, MPIG6B, RASGRP3, ZNF716, RP11-809N15.3, LRTOMT, ZNF445, PCBD2, ARL11, RPS6P20, RP11-483G21.3, DRAXIN, METTL21A,
MTND1P10, GOSR1, PRAM1, BRDT, TCEANC, HOATZ, ZNF347, GPR12, USP8, SPP2, USHBP1, DZANK1, TRIM73, RP3-499B10.3, DHODH, RP11-226E21.4, ZNF26, RILPL1, GMEB1, CFAP107, TMEM236, TMEM192, PIGL, HERC4, FLJ42102,
STMND1, MOGAT3, FCRL2, LRIG2, HNRNPA1P54, HEMK1, PSPN, OR51E2, GTF2IRD2, SLC60A2, RP5-961K14.2, PRR23C, DNAAF6, CTD-3006G17.2, SLC35E3, MTND4P30, PXMP4, SLC36A3, TMEM266, NPFFR1, AC156455.2, CTB-134H23.3, PNLIPRP1, TRIM72, ATP6V0A2,
PCSK7, RP13-130D24.1, ABCB9, RP11-266L9.1, AL354828.1, SLC27A5, AP1M1, DRC8, IL40, RNF115, CHST6, RP11-229P13.2, YWHAQP5, TMEM68, ATP1B4, CYP1A2, LINC02210, CYP2B7P, SLC13A5, SLC25A45, PRSS40A, SH2D3A, SIGLEC10, SPATA31C1, SLC24A4,
ZDHHC24, NEK5, FBXL18, SAR1B, GFOD2, ZNF8, FAAP24, CDHR4, UQCRHL, PSMG4, LETM2, RBM28, DFFB, ST3GAL2, AKR1D1, CTD-2026D20.3, THAP6, CACNG8, TAS2R4, ZNF726, KCTD19, RP5-859M6.1, SPATA21, FBXO27, KLHL33,
NIM1K, RSPH3, ZC3H12D, ZNF568, CABP4, RP11-820K3.3, SMG1P7, RP11-111M22.2, ATCAY, OTUD6A, MTPAP, ZNF90P3, DAPK2, CLVS1, TYW5, FUT2, TVP23C, TLCD3B, PDE12, DNAJC24, COX6B2, IZUMO1, LPO, CTD-2206N4.4, ELOCP33,
RNFT2, AL360294.1, PANO1, ZNF506, NANOGP1, LRCH3, LY9, RSPH10B2, TRMT10B, PLA2G2C, METTL2B, BCL2L14, CIMIP5, RP11-58E21.1, CTCFL, RP11-386I23.1, CTD-3105H18.14, TRUB2, SPRYD4, SV2C, NSRP1, CCDC81, WFDC8, ORC4, GEMIN6
